Transcription factor: Smyd2 (SET and MYND domain containing 2)
Species: Mus musculus
Database: TFLink, small- and large-scale evidence

Targets (16):
- Btg1b (BTG anti-proliferation factor 1B)
- Ccdc7b (coiled-coil domain containing 7B)
- Gata6 (GATA binding protein 6)
- Gm10715
- Gm10717
- Gm10719
- Gm10720
- Gm10722
- Gm10801
- Gm11168
- Gm21738
- Hcn3 (hyperpolarization-activated, cyclic nucleotide-gated K+ 3)
- Lamb1 (laminin B1)
- Shprh (SNF2 histone linker PHD RING helicase)
- Srrm1 (serine/arginine repetitive matrix 1)
- Unc45b (unc-45 myosin chaperone B)
